Disease: Intraventricular Meningioma
Species: Homo sapiens
Database: DisGeNET, all sources
UMLS: C1334271
Class: Neoplastic Process

Score 0.3 or more (12):
- AKT1 (AKT serine/threonine kinase 1)
- ALAD (aminolevulinate dehydratase)
- CST3 (cystatin C)
- CSTB (cystatin B)
- CTSL (cathepsin L)
- HES1 (hes family bHLH transcription factor 1)
- NF2 (NF2, moesin-ezrin-radixin like (MERLIN) tumor suppressor)
- PGR (progesterone receptor)
- PTEN (phosphatase and tensin homolog)
- SMO (smoothened, frizzled class receptor)
- MLLT10 (MLLT10 histone lysine methyltransferase DOT1L cofactor)
- BAP1 (BRCA1 associated deubiquitinase 1)

Score below 0.1, mostly text-mined (4):
GFAP SMARCA4 SMARCB1 TERT
